Organism: Arabidopsis thaliana
Source: Gene Ontology annotations
Aspect: biological process
Evidence codes: IDA direct assay; IEA electronic annotation; IMP mutant phenotype; ISS sequence or structural similarity

Genes annotated directly (2):
- GAD2: acts upstream of or within, IDA PMID:9700069; IDA PMID:9701597 | involved in, IEA
- POP2 (Pyridoxal phosphate (PLP)-dependent transferases superfamily protein): acts upstream of or within, IMP PMID:23148892

Genes annotated directly: involved in, ISS (5):
ASP1, ASP2, ASP3, ASP4, ASP5

Genes annotated directly: involved in, IEA (5):
- GAD5
- GAD
- GAD3
- GAD4
- AT3G17720 (Pyridoxal phosphate (PLP)-dependent transferases superfamily protein)

Further genes annotated to more specific terms (11):
ALDH5F1, DiT1, DIT2.1, GDH1, AT1G51720, GLT1, GS2, GDH3, GLU1, GDH2, GLU2

GO term: glutamate metabolic process
The chemical reactions and pathways involving glutamate, the anion of 2-aminopentanedioic acid.
Identifier: GO:0006536
Synonyms: glutamate metabolism; glutamic acid metabolic process; glutamic acid metabolism
Parent terms: is a amino acid metabolic process; is a dicarboxylic acid metabolic process
Child terms with annotated genes: L-glutamate catabolic process (8); GABA shunt (2); ammonia assimilation cycle (6); L-glutamate biosynthetic process (4)
